BIOCARTA_AMI_PATHWAY
Homo sapiens, MSigDB C2, Enrichment Map gene sets

Genes (19):
COL4A2 PLG FGA F2 AHSP COL4A3 PROC TFPI SERPINC1 COL4A6 COL4A4 COL4A1 PROS1 PLAT F2R F7 FGB COL4A5 F10
